Organism: Homo sapiens
Source: Gene Ontology annotations
Aspect: biological process
Evidence codes: IEA electronic annotation; ISS sequence or structural similarity

Genes annotated directly (5):
- ACVR1 (activin A receptor type 1): involved in, ISS; IEA
- EMP2 (epithelial membrane protein 2): involved in, ISS; IEA
- TGFB2 (transforming growth factor beta 2): involved in, IEA
- JAG1 (jagged canonical Notch ligand 1): involved in, ISS (occurs in microvascular endothelial cell)
- NOTCH1 (notch receptor 1): involved in, ISS (occurs in microvascular endothelial cell); IEA

Further genes annotated to more specific terms (4):
TWIST1 ENG TGFBR2 TGFBR1

GO term: positive regulation of cardiac epithelial to mesenchymal transition
Any process that starts or increases the rate, frequency or extent of cardiac epithelial to mesenchymal transition, a transition where a cardiac epithelial cell loses apical/basolateral polarity, severs intercellular adhesive junctions, degrades basement membrane components and becomes a migratory mesenchymal cell.
Identifier: GO:0062043
Parent terms: is a positive regulation of epithelial to mesenchymal transition; is a regulation of cardiac epithelial to mesenchymal transition
Regulates: positively regulates cardiac epithelial to mesenchymal transition
Child terms with annotated genes: positive regulation of endocardial cushion to mesenchymal transition (1); positive regulation of epithelial to mesenchymal transition involved in endocardial cushion formation (4)
